Organism: Mus musculus
Source: miEAA, miRTarBase mature

microRNAs (1):
mmu-miR-30e-5p

microRNA set: Shmt1
